Gene set: SODD/TNFR1 Signaling Pathway Homo sapiens h soddPathway
Species: Homo sapiens
Database: Enrichr library BioCarta 2016
Set type: genes taking part in a curated pathway
Resource: http://cgap.nci.nih.gov/Pathways/BioCarta_Pathways

Genes (9):
- BAG4 (BAG cochaperone 4)
- BIRC3 (baculoviral IAP repeat containing 3)
- CRADD (CARD and death domain containing adaptor protein)
- MADD (MAP kinase activating death domain)
- RIPK1 (receptor interacting serine/threonine kinase 1)
- TNF (tumor necrosis factor)
- TNFRSF1A (TNF receptor superfamily member 1A)
- TRADD (TNFRSF1A associated via death domain)
- TRAF2 (TNF receptor associated factor 2)
